# GOBP_CELLULAR_RESPONSE_TO_STEROL_DEPLETION

Organism: Homo sapiens
Source: MSigDB 2026.2.Hs, GO biological process

cellular response to sterol depletion

Members (15):
AMFR, ARHGEF10L, ERLIN1, ERLIN2, FBXW7, INSIG1, INSIG2, MIR96, NPC1L1, PAQR3, SCAP, SPRING1, SREBF1, SREBF2, ZBTB7B

Exact source: GO:0071501
